# regulation of protein localization to plasma membrane

Organism: Canis lupus familiaris
Source: Gene Ontology annotations
Aspect: biological process
Evidence codes: IBA biological aspect of ancestor; IEA electronic annotation; ISS sequence or structural similarity

Any process that modulates the frequency, rate or extent of protein localization to plasma membrane.

Genes annotated directly (3):
- AR (androgen receptor): acts upstream of, ISS
- CLN3 (CLN3 lysosomal/endosomal transmembrane protein, battenin): involved in, IEA; ISS
- LOC119866770 (vesicle transport through interaction with t-SNAREs homolog 1B-like): involved in, IBA; IEA

Genes annotated directly: involved in, IBA (7):
CAMK2A, CAMK2B, CAMK2D, CAMK2G, MAPKAPK2, MAPKAPK3, MAPKAPK5

Genes annotated directly: involved in, IEA (10):
- APPL1 (adaptor protein, phosphotyrosine interacting with PH domain and leucine zipper 1)
- MMP14 (matrix metallopeptidase 14)
- VPS4A (vacuolar protein sorting 4 homolog A)
- LDLRAP1 (low density lipoprotein receptor adaptor protein 1)
- ZDHHC7 (zinc finger DHHC-type palmitoyltransferase 7)
- INS (insulin)
- CDK5 (cyclin dependent kinase 5)
- VTI1B (vesicle transport through interaction with t-SNAREs 1B)
- SIRT6 (sirtuin 6)
- GBP1 (guanylate binding protein 1)

Further genes annotated to more specific terms (49):
LRRC15, DPP10, EZR, STX4, STAC, NKD2, CLIP3, PRNP, RHOG, PDPK1, WNT3A, VIL1, ANXA13, WNK4, ITGA3, EGFR, ARHGAP44, ATP2B4, PGRMC1, LRP1, PRKCI, PKDCC, ZDHHC5, LYPLAL1, PPP2R5A,
AGR2, PLS1, AP2M1, ABI3, DSG1, ARHGEF16, CLTC, STAC2, TNF, GRIPAP1, CNST, CIB1, TMBIM1, LGALS3, AKAP5, PRKACA, VAMP4, CSK, DLG1, EPHA2, KIF5B, PKP1, TGFB1, GPER1

Identifier: GO:1903076
Synonyms: regulation of protein localization in plasma membrane
Parent terms: is a regulation of protein localization to cell periphery; is a regulation of protein localization to membrane
Regulates: regulates protein localization to plasma membrane
Child terms with annotated genes: regulation of Golgi to plasma membrane protein transport (7); negative regulation of protein localization to plasma membrane (13); positive regulation of protein localization to plasma membrane (36); regulation of endosome to plasma membrane protein transport (3)
